# Nager acrofacial dysostosis

Organism: Homo sapiens
Source: Enrichr library Rare Diseases AutoRIF ARCHS4 Predictions
Set type: genes associated with a disease
Resource: https://amp.pharm.mssm.edu/geneshot/

Genes (200):
ABL1, ACTN1, ACTN4, ADGRA2, AKT1, AKT1S1, ANKRD52, ANTXR1, AP2M1, AP3D1, APH1A, ATAD3A, ATN1, ATXN2L, BAG6, BCL9L, BSG, CAD, CALR, CAPNS1, CARM1, CAVIN1, CCAR2, CCND1, CD248,
CD81, CDC42BPB, CDC42EP1, CDK2, CENPB, CHERP, CHPF, CHPF2, CKAP4, CLCN7, CLPTM1, CLUH, CNOT12, CNOT3, COL12A1, COL16A1, COL1A1, COL5A1, COL6A1, COL6A2, CRTAP, CSPG4, CYTH3, DAG1, DDR2,
DDX54, DHX37, E2F1, EFEMP2, EHD2, EIF3B, EIF3C, EIF4G1, EIF4H, EIF5A, EMILIN1, ERF, FBLN2, FKBP10, FOXM1, FRMD6, FSCN1, FSTL1, FTSJ3, FUBP3, GALNT2, GANAB, GATAD2A, GCN1, GIPC1,
GTF3C1, HCFC1, HDGF, HDLBP, HMG20B, HNRNPAB, HNRNPL, HNRNPM, HNRNPUL1, ICMT, IGFBP6, ILF3, INCENP, INPPL1, INTS1, IPO4, KHSRP, KIFC1, KIRREL1, KPNB1, LAMB2, LAMC1, LMNA, LMNB1, LMNB2,
LONP1, LOXL1, LOXL2, LRFN4, LRRC59, LZTS2, MARVELD1, MFGE8, MMP2, MRC2, MRGPRF, MXRA8, MYBBP1A, MYO1C, MYOF, NACC1, NCOR2, NDST1, NFE2L1, NIBAN2, NOC2L, NSUN2, PABPC4, PCOLCE, PES1,
PIEZO1, PIP5K1A, PKM, PLOD1, PLOD3, POLR2A, PPM1G, PPP1R14B, PRKCSH, PRPF19, PRRC2A, PSMD3, PTBP1, PTK7, PTMS, PTPA, PTPN23, RANGAP1, RARG, RAVER1, RCC2, RCN3, RNF40, SART1, SCAF1,
SCARF2, SCRIB, SDF4, SEC61A1, SELENON, SENP3, SEPTIN9, SERBP1, SERPINE2, SERPINH1, SF3A2, SH3PXD2A, SHC1, SLC1A5, SLC39A7, SLC4A2, SLC7A1, SMG5, SMPD4, SND1, SRRT, SSRP1, SUPT6H, SURF4, SYDE1,
SZRD1, THBS2, TIMP2, TMEM214, TNFRSF12A, TPM4, TRAF7, TRAM2, TRIM28, TRIP6, TWIST2, U2AF2, UBAP2L, UBTF, UPF1, USP5, VARS1, VASN, VAT1, VCP, WDR5, YBX1, YKT6, ZC3H7B, ZDHHC5
